Mical3
Mus musculus, miEAA, miRTarBase mature

microRNAs (5):
- mmu-miR-34b-5p
- mmu-miR-223-3p
- mmu-miR-7b-5p
- mmu-miR-758-3p
- mmu-miR-297a-5p
